Set: negative regulation of protein processing
Species: Homo sapiens
Database: Harmonizome dataset GO Biological Process Annotations 2023
Description: Any process that decreases the rate, frequency or extent of protein maturation by peptide bond cleavage. (Gene Ontology, GO_0010955)
Link: http://amigo.geneontology.org/amigo/term/GO_0010955
Set type: biological process
Association: gene-biological process associations from curated gene annotations
Measurement: association by literature curation

Genes (16):
- ACP4 (acid phosphatase 4)
- CHAC1 (ChaC glutathione specific gamma-glutamylcyclotransferase 1)
- CTSZ (cathepsin Z)
- GAS1 (growth arrest specific 1)
- LRRK2 (leucine rich repeat kinase 2)
- MAGEA3 (MAGE family member A3)
- NLRP7 (NLR family pyrin domain containing 7)
- PLAT (plasminogen activator, tissue type)
- PLAU (plasminogen activator, urokinase)
- PRNP (prion protein (Kanno blood group))
- SERPINE1 (serpin family E member 1)
- SERPINE2 (serpin family E member 2)
- SERPINF2 (serpin family F member 2)
- SNX12 (sorting nexin 12)
- THBS1 (thrombospondin 1)
- USP17L2 (ubiquitin specific peptidase 17 like family member 2)
